Alzheimer's disease 3
Rattus norvegicus, Alliance of Genome Resources disease annotations

An Alzheimer's disease that has material basis in mutation in the presenilin-1 gene (PSEN1) on chromosome 14q24.

Identifier: DOID:0110042
Synonyms: AD3; Alzheimer disease 3; Alzheimer disease 3, early-onset; Alzheimer disease familial 3; Alzheimer disease, familial, type 3; Alzheimer disease, type 3
Parent terms: is a autosomal dominant disease; is a Alzheimer's disease
Evidence codes: IEA electronic annotation

Associated genes (4):
- Apoe (apolipoprotein E): implicated via orthology, IEA based on APOE (Hsa)
- Psen1 (presenilin 1): implicated via orthology, IEA based on PSEN1 (Hsa), Psen1 (Mmu), Psn (Dme), psen1 (Dre)
- Psen2 (presenilin 2): implicated via orthology, IEA based on Psn (Dme)
- Kif5c (kinesin family member 5C): marker via orthology, IEA based on KIF5C (Hsa)
